Childhood Hematopoietic Neoplasm
Homo sapiens, DisGeNET, all sources

UMLS: C1332970
Class: Neoplastic Process

Score below 0.1, mostly text-mined (8):
- ABL1 (ABL proto-oncogene 1, non-receptor tyrosine kinase)
- BCR (BCR activator of RhoGEF and GTPase)
- BCL2 (BCL2 apoptosis regulator)
- JAK2 (Janus kinase 2)
- KIT (KIT proto-oncogene, receptor tyrosine kinase)
- CIITA (class II major histocompatibility complex transactivator)
- THBD (thrombomodulin)
- TSGA10 (testis specific 10)
